H3K4me1 small intestine mm9
Mus musculus, Enrichr library ENCODE Histone Modifications 2015

Set type: genes marked by a histone modification in a cell type, from ChIP-seq
Resource: http://genome.ucsc.edu/ENCODE/downloads.html

Genes (1998):
Fbxl16, Tm4sf4, Stxbp5l, A930016O22Rik, Slc44a2, Il20ra, Jazf1, Lrrc32, Dpysl5, Lpar3, Pheta2, Meiob, Nptx2, Ccer1, Gpd2, Slamf9, Wdr54, Fst, Mycbpap, Zfp385a, Ctf1, Npl, Creb3l1, Dennd1a, Rgs8,
Garem2, Pced1b, Lmtk3, 4930592I03Rik, Vps51, Lmo7, Kirrel1, Zkscan16, Hcar2, Kcng4, 2210039B01Rik, Tafa4, Peg10, Lrrc36, Mtnr1a, Agk, Gabre, Nrip2, Evl, Batf3, Nmrk1, Mir3081, Fgl2, Msl3l2, Zbtb8b,
Cd14, Parva, Fndc5, Spag1, Iqsec1, Pik3r5, Cyp2f2, Spry1, Asic1, Lbp, Ywhaz, Asb4, Spef1l, Tymp, Spdya, Daw1, Pamr1, Abhd14b, Frmd3, Pnma8b, Mir5126, Snord38a, Mknk2, Flt1, Pitpnm1,
Hmgcll1, Lypd6, Adgrg6, Cfap263, Inafm1, Cyp4f39, Krt90, Hcrtr1, Mthfd1l, Ltf, Rbbp8, Acat3, Ifnlr1, Nkx3-2, Msantd3, Lrp4, G6pc1, Pde4dip, Fam25a, Dmwd, Ddx4, Kif21a, Hvcn1, D430041D05Rik, Mrm1,
AU022754, Shisa2, Pitpnc1, Tnfrsf8, Steap4, Kcng3, Il4i1, Syt16, Mir429, Thbs3, 9530082P21Rik, Cfap100, Mid1, Srd5a2, Mtus2, Dmrta2, Kbtbd12, Rcn3, Edaradd, Fam180a, Rnf39, Krt83, Smoc2, Hoxd3, Trpm6,
Nkx6-1, Lgals8, Lcat, Irs4, Arx, Lingo4, Map3k20, Barhl1, Lypd1, Nfasc, H2-Q10, Gm14858, Prex1, Rgs10, Mei4, Mroh7, Mdga2, Rragb, Cacnb2, Dixdc1, Lck, Islr2, Prkar2b, Tmem176b, Lcp1,
Gprc5c, Slc23a3, Armcx3, Cfap300, Ces3b, Nav2, Fyn, Tex12, Slc38a3, Slc7a11, Trnp1, Patz1, P3r3urf, Chst8, Anxa6, 2310069B03Rik, Fam89a, Grb10, Wdr31, Syndig1, Dlgap4, Cmtm8, Gsg1l, AI197445, Plxdc1,
4930550C14Rik, 0610038B21Rik, Fbxo17, Tlx2, Atp12a, Rnf207, Greb1, Col13a1, Bpi, Pabpn1l, Zfp783, Radx, Gpr15lg, Egr4, Insyn1, Nrip3, Drc11l, Col8a2, Gabrq, Cnih2, Gm12530, Ugt2a3, 2610035F20Rik, Hrh3, 9830166K06Rik,
E130018N17Rik, Maob, Serpina10, Wnt6, Ebpl, Prrt3, Pbx4, B4galnt3, Iqgap3, Dnah7a, Bin1, F7, Cd80, Glb1l2, Mir5121, Arg1, Pde8b, Csgalnact1, Hrk, Syngr1, Sgce, Lhx6, Oplah, Csdc2, Ppt1,
Dclk3, Ebp, Hid1, Tle2, Vstm4, Snora3, Eif4e, Wbscr25, Cxxc4, Cib2, Frmpd1, Pnck, Anxa3, Rpp25, Rsph14, Hoxd1, Foxd1, Alk, Syt1, Platr22, Pdcd4, Fbxo41, Tagln3, Itgad, Peg3,
Fcgr2b, Rab40b, Zcchc18, Klc3, Vsig8, Echdc3, Sacs, Themis2, Gbp3, Srgap3, Sntb1, Tmsb10, Lrguk, Fam221b, Lrfn1, Zfp667, Serpinb8, Col12a1, Tll1, Stox1, Amph, Mgmt, Sgsm2, Dipk1c, Homer3,
Gm10190, Aqp8, Lrrc71, Uroc1, Fam184b, 1700029H14Rik, Kdm5b, Etv4, Pfn4, Abcb4, Tex22, Rad51ap2, Olfml2b, Fam81a, Ccdc180, Zfp629, Mark1, 9530026P05Rik, Gtpbp3, Trank1, Megf10, Rem1, Rmdn2, Sec31b, Notch4,
Itga10, Rab33a, Fam110c, Zfp612, Ccdc116, Rnf32, Trpm2, Uhrf1, Mboat1, Trim17, Tbx3os1, Ctsa, Nrxn2, Rapgef4, Fgd2, Pcnx2, Them5, Trpv2, Myo5a, Gja5, Naif1, Rbakdn, Medag, Tmem145, Pax3,
Mir499, Gm20556, Snx22, Ccdc57, Clgn, Gypa, Lrrc15, G0s2, Ca5b, Phf19, Slc35f3, Kctd16, Gad1, Nlgn3, Mylip, Zfp641, Angptl1, Qrfp, Ncam2, Wdr17, Rin1, Glyat, Mansc4, Plvap, Zfp385b,
Col24a1, Dhx57, Eva1a, Nkapl, Zfp572, Mrps21, 4930444P10Rik, Pde4a, Soat1, Ces2c, Trappc6b, Slc6a4, Arsj, Efhc1, Ltbp2, Foxa3, Spata18, Aadat, Bscl2, Muc1, Ripk4, Tmem44, Morn4, Tmem100, Fstl4,
Trpt1, Tafa3, Sybu, Pear1, Slc27a6, Sbspon, Zfp105, Rfx5, Mapk8ip1, Syndig1l, Me3, Tnfrsf1b, Zfp382, Crtac1, Dkk4, Hoxb13, 1810006J02Rik, Mansc1, Npy4r, Spaca1, Ttc8, Ica1l, 5430403N17Rik, Epha10, Mapk12,
Rassf1, Ica1, Faxc, Slc16a10, Klhl32, Adcy4, Erich2, Brinp2, Gm826, Sntg1, Cfap299, Adam3, Acoxl, Sh2d4a, Mmd2, Lipt1, Rai2, Tcf15, Myef2, Ric3, Cxcl9, Osm, Runx2, Lrrc73, Rimklb,
Rbpms, Zmynd10, Mvb12b, Arsi, Pgm5, Rnf183, Atp1a3, Gm16894, Prss30, Bbs7, Pebp1, Slc4a3, Bambi, Ccr1, Hhipl1, Platr26, Mapk15, Mnd1, Baiap3, Dnajc7, Fgf22, Prr16, D430019H16Rik, Ifitm3, Galt,
Parvb, Mir92b, B230119M05Rik, Mcidas, Diras1, Krt19, Chchd6, Scel, 2510009E07Rik, Alkal1, Galnt11, Nt5c2, Kif3a, Ppargc1a, Galnt3, Isg15, Tfap2a, Ikzf3, Hapln3, Spats1, Fbxl2, Krt39, Epha5, Mir503hg, Ust,
Gm10790, Rnf208, Calr3, Dnmt3l, 8030442B05Rik, Cc2d2a, Olig2, Rrp8, Mir1983, Arl6ip4, Gng11, Kdr, Tnfrsf18, Kcnj11, Gdpd2, BC051628, Jakmip2, LOC666331, Actn2, Scin, Coq10a, Pf4, Adra1d, Tmem63c, Hoxc12,
Ryr1, Vstm2l, Boll, Vps35l, Prr29, Cyyr1, Mir5123, Nr0b2, Ltbp4, Cyp2d10, Ehd3, Arl11, 2810405F15Rik, Dpp10, Neu3, Prrg4, Dpy19l2, Hgfac, Gm3336, Hoxc10, Golm2, Spag8, Hck, St3gal3, Oacyl,
Gnasas1, 4930478L05Rik, Cblc, Slc60a2-ps1, Acvr1c, Arl10, Hykk, Slc30a10, Pwwp3b, D630003M21Rik, Ltc4s, Fcna, Shank3, Mlf1, Bdkrb2, Gng8, Lalba, H2-T13, Sox8, Pfn3, Zeb1os1, Stk33, Tmem255b, Ttc6, Dusp9,
Thsd1, Hoxb4, Kcnj8, Lrfn3, E230025N22Rik, Scg3, Vps45, Scube3, Pklr, Map4k1, Cfap44, Scn8a, Gm1123, Tmem174, Ccl6, Zfp553, Gm10046, Sh3bgr, Synpo2, B630019K06Rik, Fn1, Mns1, Casp12, H2bc27, Ildr1,
Dnaaf3, Pla2g12a, 4732490B19Rik, Ifi47, Krt222, Pdk4, 1700092C10Rik, Nsg1, Alx1, Armcx4, 4930568G15Rik, Paqr9, Slc4a11, Plpp4, Hspa1l, Zfp52, 4933431E20Rik, 4930511M06Rik, Slc9a7, Gm13003, Hoatz, Slc23a1, Ankef1, Gpr151, Tulp3,
Calca, Slc9a9, Nsg2, Cdh13, Shc2, 2900041M22Rik, Cfap157, Stac, Pla1a, 4933424G05Rik, Nipal4, Dnai3, Parp16, Rbpjl, Nmb, Hoxd13, Hs3st6, Fmnl3, Cldn8, Tceal5, Ppic, Itln1, Gata3un, Apobec3, Aqp4,
Gp6, Slc35f4, 4931408D14Rik, 4930452A19Rik, Npas3, Stc2, Cpn2, Rasl12, Wdr93, Fam187b, Kmo, Plekhs1, Pcdhac2, Sox1ot, Celsr1, Exog, Snord33, Abca8b, 1110036E04Rik, Daam2, Cdh6, Tcf23, Med31, Hemgn, Prdm8,
Il21r, Cbx7, Musk, Rgs6, Npw, Trp53cor1, Aldh3b2, Lrif1, Gcsam, Gm2848, Gnmt, Bst1, Prrx2, Smim48, Stum, Ramp3, Rab27a, Kcnj13, Gm17745, Wwtr1, Adm2, Gipc2, Lrrc8e, Kcnn1, St8sia5,
Btnl1, Ubap1l, Gm10782, Cckbr, Ucp1, Gpr84, Fam91a1, Gipr, Spata6, Tsc22d3, Hspb9, Enox1, Cxcl11, Hspb2, 2810442N19Rik, Slc5a4a, Rps6ka1, Tbc1d16, Papln, Gm14137, Ift57, Shank2, Slco2a1, Gm15471, Tmem70,
Pnma2, Wnt11, Procr, Tas1r2, Spint4, Cyp20a1, Rimkla, Cd37, Moxd1, Rnf144b, Fn3k, Prdx2, Nxph4, Gp1ba, Wnt10a, Spaca3, Nphp4, Gper1, Phlda2, Pianp, Gapvd1, Ces1d, Ces1g, Fndc3c1, Grid2,
Pepd, Il12rb2, Fbxo10, Ca8, Sgcb, Dlgap2, Fzd10os, Esrp2, Pdilt, Zfp646, Angptl2, Trim35, Cyp4f15, Mc5r, Abi3, Arhgdig, 1700024G13Rik, Fibin, Tex14, Pex11a, Scpppq1, Phf11d, Slc1a3, Anxa8, Ly6d,
Gmppa, Timp4, Tcf7l1, Dsn1, Stk26, Pgbd5, Clstn3, Ccdc38, Rusc2, Aatk, Meltf, Stx11, BC026585, Otop1, Myl9, Rims1, Olfm4, Abca8a, Perp, Rtl8c, Pcbp3, Ttll7, Def8, Ncoa5, Vwa2,
Tmem59l, Pitx2, Fzd2, Dlx6, Qrfprl, Abcc5, Bmp8a, 4930417O13Rik, Klhl14, Arhgap8, Ces2f, Mpped2, Ankrd13d, C1ql1, Il2ra, Chst13, Dzip1l, Pgap4, Gnb4, Eci1, Art4, Rab39b, Plppr5, 9130019P16Rik, 4833428L15Rik,
Ccl2, Klk10, Hs6st3, Gabrd, Gja4, Fhod3, Rptoros, Myo5c, 4930443O20Rik, Rap1gap, Hmga2, Cdr2l, Cyb5r2, Atp8a2, Cplx1, Actn3, Irx2, Plppr1, Lrrc25, Ntpcr, Bckdk, Pon3, Prss57, Gbx1, Ces3a,
Selenbp2, Pgbd1, Prtn3, Scg5, Nes, Tomm20l, Zfp488, Pcdh7, Gucy1a1, Gckr, BC030476, Chst10, Dusp15, Tnfaip8l2, Spag4, Gsn, Plau, Zeb2os, Ptpn7, Dcbld2, Plk2, Cyp2r1, Tmem130, Ccdc85a, Fcgbp,
Sdr9c7, E430016F16Rik, Rgs22, Hmgn1, Neil1, Hddc3, Cck, Pimreg, Tm7sf2, Fbxo39, Slc16a9, Cfap97d2, Ch25h, Arg2, Hdac7, Pde8a, Zfp781a, Nr1i3, Septin12, Uri1, Kcnt1, Caskin1, Mast1, Lman1l, Trib3,
Jph4, Add3, Rgs2, Bmp4, Arhgdib, Lhx3, Ttll9, Hrc, Gm4349, Mapk8ip2, Ccnb2, Dlg5, Cd2, Tmeff2, Fgf10, Ptprv, Ebf1, Sfrp2, Kcnh1, Igfbp3, Lrtm2, Dnmt3b, Prdx4, Prkcq, Tspoap1,
Cldn4, Scara3, Efhc2, Reps2, Apol7d, Lhfpl1, Ube3d, Vgll2, Srgap1, Cox4i2, Lhfpl4, Gfi1b, Rnf152, Entpd3, 4930412C18Rik, Cldn23, Dnah1, Pla2g2e, Nrtn, Nkx2-6, Gkn3, Col6a2, Nol3, Arc, Tpm4, Aebp1,
Atp1b2, Nnat, Foxi3, Cr2, Fer1l4, Prss35, Sbk2, Wnt9b, Sntg2, Pdgfrb, Adgra2, Pdxk-ps, Tbrg3, Mir9-2, Large1, Neil3, Eno2, Slc12a6, Clip3, Sycp3, Neurl1a, Mir3076, Spout1, Def6, Rasgrp1,
Dlg3, 3930402G23Rik, Hal, Pstpip1, Dusp18, Acot6, Tert, Ppp1r14c, Gm5095, Alkal2, Lingo3, Snhg11, Ttc9, Pou4f3, Cnn1, Mir34b, Crabp2, Tubb6, Slc12a5, Sema3g, C1qtnf3, Tmem120b, Ubxn11, Ccdc83, Ugt8a,
Neto1, Rnf217, Tef, Rhpn1, Hebp1, Pygl, Ska1, E130008D07Rik, Pla2g2a, Ogdhl, Ttll3, Cdh2, Fuz, Mir686, Gpr156, Rps6kl1, Msx2, L1cam, Scarna13, Lamc1, Mir338, Mir3065, Tnfrsf11b, Dnaaf2, Lhx4,
Kif26b, Mcoln2, Spaca9, Mir1960, Rcbtb2, Ccdc149, Calb1, Gypc, Plin5, Scimp, Oas1f, C4bp, Gramd2a, Ttc34, F2r, Tm6sf1, Pcdh19, Bbs2, Ppfibp2, Cfap91, Fam162b, Gng7, Mir375, Cyp2j6, Apba1,
Sdk1, Pidd1, Ankrd60, St6galnac3, Fa2h, Prune2, Khdrbs2, D16Ertd472e, Calhm6, Nccrp1, Bpifb5, Gstm7, Spef2, Emid1, Sfrp4, Sdr16c5, Mir29c, Prss50, Cps1, Kcnq4, Camsap3, Disp3, Tll2, Mlxipl, Aifm3,
Art5, Apoe, Tcea2, Amigo2, Ubash3b, Chrna4, Dars1, Shisa3, Pacrg, Aldh1l1, Serpinb5, Paqr6, Klhl23, Podnl1, Tmem176a, Vstm2a, Arap3, Ano5, Jph2, Il17d, Lat, Cth, Tgm5, Prr15, Upk1b,
Serpinb6b, Mir677, Tex9, Ankmy1, Wnt4, Ctsf, Scn3b, Satb1, Psd, Liat1, Kcna3, Vwa3a, 5730409E04Rik, Tek, 2310043O21Rik, Slc4a8, Cass4, Col5a3, Laptm4a, Mpv17l, Nr1h4, Sepsecs, Ankrd55, Cyth4, Mir1895,
Dapp1, Psmb10, St6gal2, Dennd4b, Nkain2, Prelid3a, Enpp1, Dsc3, 4932435O22Rik, Limch1, Mgarp, Zfp30, Dysf, Mfng, Henmt1, 4933413J09Rik, Mcub, Apela, Cda, Armh4, Map3k6, Mmp16, Scn5a, Tdrd5, H2-Eb1,
Zfp941, Adcy5, Mslnl, Dcdc2a, Fut2, Marchf10, Gm6116, Alox15, Fhl1, Zpbp2, Atp6v1c2, Zkscan4, B3gnt8, Slc13a5, Mt3, Chst7, Pros1, Vps33a, Tifa, P4htm, Ccdc30, Alox5ap, Tenm4, Cacna1h, Ankrd24,
Cep290, Kcnh3, Lhfpl5, Zfp28, Fhip1a, Tex54, Etnk2, Fbn1, Gata3os, Fev, 4931419H13Rik, Cxcl5, Clec3a, Gimap3, Gm10532, Dchs1, Zkscan2, Radil, Aqp5, C1qtnf6, Kif3c, Ncan, Mir24-1, Nup93, Kcnq3,
Col16a1, Slc27a1, P4ha3, Parg, BC061194, Slc10a2, L3mbtl1, Impdh2, Gm9961, Kcnv2, Myh14, Dgkh, Smc1b, Dmc1, Gm3716, Crip2, Kif6, Prox1, Ndrg2, Tdrd1, Ern2, Cbr2, Gprin2, Palm3, Kcnj12,
Hoxc13, 9030204H09Rik, Slitrk6, Skor1, Mir142, Glt8d2, Slc38a1, Snord34, Slc8a2, Slc18a3, Mir126a, Mecom, St8sia3, Slc2a7, C920009B18Rik, Thbs4, Mef2b, Cxcl3, Epha8, 8430423G03Rik, Mir467f, Cul9, Mir688, Mrgbp, Tmem91,
Egfl6, Ly6m, Nudt16l2, Apbb1ip, Stpg2, Tldc2, Gdpd3, Actn1, NAT6, Htr7, Tmem151a, Fam50b, Epo, Sdcbp2, Kdm6b, Armc3, Fam53c, Tmt1b, Hoxc11, Exoc3l, Fibcd1, Tbc1d14, Ropn1l, Scn1b, Slco4a1,
Plagl1, 1700022H16Rik, Ccl20, Ca3, Trabd2b, Dnai2, Tdrp, Grap2, Miso1, Cpq, Adgrv1, Fgf13, Prodh2, Dusp2, Tfcp2l1, Celsr2, Rsph9, 2610524H06Rik, Zmynd11, Cd40, Apod, Mctp1, Sowahd, Cxcl1, Atp5pb,
Asic4, 1500009L16Rik, Wdr37, Snord52, Ca12, Prokr1, Slc17a7, Trip6, Smtnl1, Kank1, Rem2, Tmem17, Plxnb2, Gngt2, Ccnh, Lama1, AU021092, Cdkn2a, Ildr2, Cabcoco1, Krt36, Scnn1b, Ect2l, Sv2c, Gm20754,
Pkp2, Enkd1, Gli1, Sox14, Rslcan18, Atp23, S100a3, Alkbh4, 2310005A03Rik, Klhl35, Foxo6, Gm13031, Gdf7, Fam167a, Celf5, Stk32a, Kcna1, Ccdc160, Olfml1, Slc29a4, Ttll10, 4921504E06Rik, Abhd8, Gm5134, Actrt3,
Fbp1, Nenf, Matn3, Dlgap3, Cfap90, Txnrd3, Fam187a, Cdo1, Hmcn1, Cxcl14, Ptp4a3, Phyhip, Klf8, Nudt16l1, Rtp3, Creb5, Ift81, Derl3, Rgs17, Zic3, Pgf, FUT10, Tfr2, Gm1653, Tnfrsf13c,
Tmem88, Gdf6, Dagla, Dnajb3, St3gal1, Ccl9, Tbc1d19, Bambi-ps1, Dok2, En1, Loxl4, Ints15, Itgax, Il17b, Cfap43, Pvalb, Insl3, Dlx4, Mir5098, Chrna3, Tekt1, Snora61, Prok2, Ikzf2, Kcnh6,
Tmem8b, Prdm6, Atp6v1g2, Spag6, Gm9899, Osr1, Caly, Lhx2, Abhd15, Slc6a3, Adgrl3, Peli3, Col25a1, Spsb4, Popdc2, Mindy4, Cldn11, Bco2, Mir100hg, Rasa4, Reln, Prxl2a, Mmp28, Serpinh1, Ipo4,
Fam228b, Efcc1, Aire, Xkr4, Slc1a7, Syn1, Timp2, B9d2, Ankrd45, Plekhd1, Shisal2a, LHFP, Coxfa4l3, Msrb3, Slc27a5, Cd63, Vax1, 1700001G11Rik, Dsel, AI118078, Acy3, Sgsm1, Gpr158, Dnah6, Slc19a3,
Mt2, Sipa1, Ocln, Lrrc17, Gm5547, Jam3, Smim33, Fxyd7, Slc36a4, Ffar2, Cidea, Carmil3, Rab3il1, Slc36a2, Gm266, F5, Tsen15, Gipc3, Arhgef17, L3mbtl4, Kash5, Tbx20, Sit1, Actr3b, Kank4,
Pld1, Esr2, Aldh1b1, 4933433H22Rik, Cxcl16, Dkkl1, Rnf146, Pcsk6, Wtip, Calcrl, Pitx3, Larp6, Eif5a2, Arhgef7, Nell2, Sox1, Lamb1, Snora47, Myo3a, Crmp1, Map1lc3a, Mboat2, Gsap, Ttc21a, Crp,
Mir1949, Ccdc40, Eif4e3, Hspb1, Nt5c1a, Igsf10, Epor, D930020B18Rik, Plk5, Necab1, Tspan2, Ncmap, Adh4, Ahrr, Lrrk2, I730028E13Rik, Mir3093, Deup1, Grin1, Tac1, Paqr5, B3galnt1, Trim29, Clic3, Snord123,
Gal, Rgs16, Cldn6, Proser2, Smim43, Ccdc24, Actl6b, 2810459M11Rik, Gprin1, Pdlim4, 1700020N18Rik, Lrfn2, Ell3, Ecel1, Gm5089, Ctxn1, Cahm, Zfp114, Ctnna2, Igfbp2, Fgf5, Tshr, Serpini1, Lrrc66, Mir762,
AI317395, Ttyh1, Spata4, Mtmr11, Arhgap20, Sult1b1, Gm11541, Abcg3, Sack1h, Saal1, 1700007J10Rik, Baat, Bmp8b, Rbm46, Inava, Ifi44l, Map1a, 1700003M07Rik, Ehd2, Nrsn1, Becn1, S100b, Renbp, Kif26a, Enpp2,
Tspo2, Ephx2, Melk, Zfp872, Dao, Mapk4, Cit, Cldn34c1, Tacc2, Miat, Tfpi2, Slco4c1, Mtfr1, Inf2, Bcam, Trpv3, Zmat4, AI427809, Hspa12b, Pdx1, Drd5, Clec2l, Rln3, Hspb7, Galnt16,
Rasl2-9, Cyp2ab1, Pald1, Hfm1, Cavin3, Adgb, Pls1, Ptgs1, Dmgdh, S1pr1, Shisal2b, Nherf2, Cyp8b1, 1700064M15Rik, Nkx2-9, Rln1, Matn2, Cdkl1, Sema3d, Hilpda, Cbln1, Unc93b1, Lrrc34, Hhat, Gm15787,
Tspan17, Klhl42, Asap1, Cspg4, Dhx40, Mylk2, Pakap, Stox2, Rfx8, Acaa2, Cdhr1, Cdc14b, Gpr153, Arhgap33, Asgr2, Lgi1, Tnfsf4, Gprc5b, Wwc1, Gm10649, Ypel4, Usp13, Adra2b, Shtn1, Il12rb1,
Wnt3a, Dbndd2, Adamtsl2, Thbs2, Rhoj, Krt4, Syngr4, Ckmt2, Slc44a3, Lbh, Gpr37, Zswim2, Csad, Hoxb5, Crip3, Twist1, Grp, 1700052I22Rik, Syt15, Klk1b5, A330040F15Rik, Padi2, Snora52, Mir129-2, Grm2,
Ank3, Fxyd4, Dram1, Hr, Spink2, Fam241b, Gdnf, 1700125G02Rik, Syn2, Snora31, Gm13293, Ppm1f, Npr2, Cldn1, Pkd1l3, Tal2, A230020J21Rik, Xrra1, Dpp4, Col4a3, Ubl3, Pierce1, Coro1a, Slc52a3, Shroom3,
Sox11, Crlf1, St3gal5, Slc66a3, A930011G23Rik, Anks1b, Pcdh10, Sun3, Elapor2, F730035M05Rik, Cd248, Ooep, Gatm, Atp8b5, Hmgcs2, Ccr6, Klf14, Mir124a-3, Orai3, Snord96a, Lbhd2, Sv2a, Fads2, Drd4, Tmem89,
Smim1, Lamb2, She, Slc37a1, Slc2a10, Slc13a1, A630001G21Rik, Lamc3, Camk2b, Arfgef3, Rab36, Csf1, Serpine2, Aldh3b3, St8sia6, Gulo, Prrt2, Dll3, Bivm, Phospho1, Cfap144, Tbx15, Cxcr4, Dpp7, Sec62,
Cfap74, Plekhh2, Sim2, Gbp11, Neurog3, Rnase10, Cep112, Fbxo43, Cacna2d1, Shc4, Neil2, Bbs1, Nkx2-2, Cd55b, Mcc, Cutal, Prelp, Lpar2, Nudt22, Nfatc2, Dync2li1, Ccdc198, Ate1, Glyctk, Fbln7,
Hoxa6, Fgf2, Tm2d3, Fndc4, Rtkn2, Cd164l2, Kif19a, Dgki, Pkdrej, 1700003E16Rik, Mgat4a, Colec11, Pkhd1, Azgp1, Sox2, Fam107b, Atoh8, Pip4k2a, Fam20a, Emb, Gucy1a2, 1700067G17Rik, Chrnb1, Oasl2, MIR1940,
Cygb, Itga8, Samd5, Wfikkn2, Zfp938, Ttll6, C9, Lta, 1700007F19Rik, Slc9b2, Art2a, Adam33, Herc3, Dydc1, BC039771, Ugt1a1, Gm16287, Drc5, Rbp2, Dnai1, Adad1, AI854517, Fezf1, 4930568E12Rik, Adora2b,
Cbln1os, Rab9b, Rarres1, Kynu, Fbxo32, Kcnb1, Dusp26, Prnd, Krtap10-34, Lrrc74b, Tcerg1l, Mixl1, Megf6, AI507597, Hao2, Bhmt2, Ptges, Emilin2, Pgpep1l, Amt, Zfp521, Cryba2, Mtx3, Chac1, Loxl2,
Armc2, Slc6a20b, Card9, Slamf8, Mt4, Pibf1, Tmem200c, Rapgef2, Abca14, Ppp4r4, A730056A06Rik, Gabbr1, Ano1, Il17c, Ripply2, Ptgdr2, Klhl34, Ociad2, Gm16853, Arnt2, C1qtnf4, Csf2, Apoa5, Foxred2, Ccdc92b,
Emc8, Gnpda2, Ifi30, Gstm3, Gbx2, Cfap95, Fxyd5, Svop, Arhgef10l, Pacsin3, Bmper, Aldh1a2, Hoxa11os, Eps8l1, Fam171b, Them7, Shd, Nup62cl, Dnali1, Neurog1, Rgl1, Cdh15, Gm5901, Zfp575, Prrg1,
Gm11529, Rgs3, Haao, Ism1, Tmem235, Zfp819, Gcgr, Ccdc39, Il10ra, Fzd3, Apoc4, Mnx1, Ephx4, Ttc12, Smarca1, Lyrm1, Hydin, Mmp11, Myo1a, Akip1, Acrbp, Slc16a12, Rarb, Cnksr2, D130043K22Rik,
Gpr75, S100g, Lrrc63, Rab6b, Fam47e, Ankrd29, D630023F18Rik, Unc5c, 1700110K17Rik, Fbxl21, Ptch2, Rasgef1c, Akap5, Gtf2a1l, Lhfpl7, Prpf40b, Nkain4, Myo16, Ror2, Rora, Hpn, Man2b2, Kif17, Bco1, Hoxd3os1, Tgm1,
Cox4i1, Mast4, Plcl1, Zyg11a, Mab21l3, Bdh1, Rapgef3, Serpinf2, Zfp316, Glrb, Fgd4, Mks1, Trim2, Zfp799, Slc28a1, Lmx1b, Gm19345, Mfap3l, Prr33, AF529169, Fmo4, Cerox1, AI463170, Dnah11, Cyp24a1,
Mir138-2, Gpr83, Mirt1, Il17rb, Irs3, Lsm5, 4921536K21Rik, Mpdz, 4930447N08Rik, St14, Slc2a6, Zfp185, Ccdc112, Ostm1, F12, Cyp2c53-ps, Matcap2, Mtcl1, Slc9a3, Snx31, Ptprr, Slc27a2, Clstn2, Hsf4, Cfap20dc,
Skap1, Cabyr, Ppp1r3b, Fancl, Ifit2, S1pr4, 5730522E02Rik, L1td1, Prr19, Rap1gap2, Fmnl1, Pla2g1b, Pacsin1, Vipr2, Vav3, Dmrta1, Chst4, Amer3, Man2a2, Col4a4, Dnajc9
